Mrpl51
Mus musculus, miEAA, miRTarBase mature

microRNAs (7):
mmu-miR-804, mmu-miR-148a-3p, mmu-miR-152-3p, mmu-miR-148b-3p, mmu-miR-1960, mmu-miR-434-3p, mmu-miR-1933-3p
